Transcription factor: ZNF365 (zinc finger protein 365)
Species: Homo sapiens
Database: ChEA3 tissue library, lymphatic
Content: genes co-expressed with the factor in samples of this tissue

Co-expressed genes (300):
NECAP1, ENPP7P8, AC006195.2, SNRPGP4, RP5-1073F15.1, RP1-223H12.5, ARFGEF2, TBX4, RP11-573M3.3, RPL26P35, NDUFA8P1, TRAJ30, MTNR1B, RP4-673D20.5, TUBB4BP2, RP11-142L1.3, RP11-491H9.4, CYCSP32, PXT1, AC062016.2, TRAJ17, SDHDP2, IFNA5, RP11-109M19.4, AP000662.9,
CHST10, KLF3P1, RP11-378G13.2, RP11-883G10.1, MYL12BP2, AC016894.1, RP11-212D19.5, RP11-807E13.2, RP4-631H13.6, IGKV1D-16, PIWIL2, CTB-10G5.1, AANAT, MKI67P1, RP11-417N10.5, NONOP2, EIF2S2P5, AL590762.11, RP11-544M22.3, AC010522.1, RP11-383F6.1, RBBP8P1, AP001258.5, MIPEPP1, PPM1D,
CTD-2623N2.3, POU5F1P6, FAM228A, RP11-428L21.2, TRAJ4, RP11-829H16.5, PSMD10P1, RPL34P6, RPS4XP14, LTV1P1, UBE2CP2, RP11-46H11.2, RP11-792A8.3, BNIP3P27, HMGN1P36, ZNF519P4, GS1-124K5.10, ARHGAP19-SLIT1, RP11-684B2.3, FAM221B, AC013267.1, KRT8P34, MYL7, CLN6, RPL23AP35,
OR10AE1P, RPS20P15, RP3-391O22.3, RP3-342P20.2, FAM197Y6, RP11-708L7.9, RP11-314N13.10, UPF3AP3, MTND4P23, CYCSP55, PTH2R, RP11-77K12.7, RP1-27O5.3, ART1, MTND3P1, RP11-300D11.3, OR52U1P, AL132640.1, AL355480.2, EBAG9P1, GAPDHP62, RP11-29H23.5, RP11-545M17.2, RPS17P5, RP11-96O20.4,
RPS3P2, MAPK6P3, RP11-718B12.5, NUCLEOLINP1, ZNF284, MGAT4EP, RP11-588L15.1, CTBP2P4, GDPD4, PRMT8, CTBP2P6, AC011742.3, CTC-512J12.7, RP11-114G11.3, AC008746.5, CRYGS, OR8S1, STX8P1, TRAJ8, CH17-60O17.11, IGHVII-44-2D, RP11-420K14.3, CTC-308K20.4, RP11-182I10.1, CTD-3116E22.6,
TMED11P, PLSCR2, SUN3, LHX4, SAXO4, CTD-2349B8.1, RP11-478C6.4, RPL35P2, GIT1, AL596220.1, BCL2L12, HNRNPA1P3, RPL12P18, IGSF9B, CYP2B7P, RP1-37M3.8, RP11-383J24.2, STMN4, BCLAF1P2, NUBP1, AC079248.1, PAIP1P1, TRAJ10, CTB-20D2.1, SKIC2,
RP11-423E7.1, RP11-1109M24.14, NDUFB5P1, CADM4, RHOT1, RP11-30L15.4, RAB7B, CTHRC1P1, ASLP1, FITM1, ZG16, CLEC9A, RPL7AP10, AMT, RP5-837O21.2, RP11-267N12.2, RP11-428G5.7, CEP192, SMTNL1, AGGF1P8, DNAI3, CHRNB3, FTLP10, OFCC1, RP11-406H23.5,
RP11-692M12.5, CLDN20, ZNF815P, GPR25, PPP1R13B, DCT, VRTN, CDH10, PABPC1P3, FRMD7, NDUFB8P2, RP11-368M16.3, COX7CP1, RP11-438J1.1, SLC22A9, RBMY2FP, SLC18A1, AL353662.1, CNBD2, AC107081.1, CCDC62, CNTN6, PSG3, FOXI3, RP11-401N16.2,
RPS15AP10, RP11-668G10.2, RP11-15P13.1, SRSF12, AMBN, GJB2, CT55, MTCO2P2, RP1-272E8.1, AC073657.1, TRAJ3, DPPA3, RP4-604A21.1, HMX3, AMD1P4, RP11-322D14.1, PABPC1L2A, IGKV3D-20, FAM197Y2, ZBTB21, TPM4P1, MEGF11, C11orf87, FAM181B, VILL,
HMGN1P3, CARINH, ECT2L, RP11-253I19.4, RP11-167N24.3, OR7E128P, TRIM71, CTC-493P15.2, SETP6, C10orf95, HSF5, HMGB1P14, FAM9B, OR7A17, TRAV5, AL645728.1, FZD10, ATP8B3, PNLIPP1, RP11-92K2.2, ACRBP, RP11-166O4.4, AC008522.1, GLIS3, RP3-468K18.6,
KCTD18, KRT17P5, FNDC3CP, IGKV1D-27, NSRP1P1, INSL3, PPIEL, SHISAL1, AK3P3, CD84, TDRD12, FRAT1, GH1, ALOX12P1, CTC-435M10.3, AL022397.1, MTATP8P2, P2RX3, STK31, AC138645.1, TRAV8-6, ATP13A3, RP11-712B9.6, PNPLA5, SLC60A1,
AL356289.1, FOXF1, RP11-327P2.7, RP3-453I5.2, RP11-807C20.2, AC005752.10, OCLM, MAGEA10, DTNB, DDX31, HNRNPA3P15, RP13-130D24.1, RPL7P41, AKR1B10P2, PABPC1P1, IGFL2, RPS20P31, VWA3B, ZSCAN10, PANO1, SERPINB7, CTA-276O3.4, KDM7A, RP11-201O14.2, DCST2
